mitotic nuclear pore complex disassembly
Schizosaccharomyces pombe, Gene Ontology annotations

The mitotic cell cycle process in which the controlled breakdown of the nuclear pores occurs during open or closed mitosis.

Identifier: GO:0140516
Synonyms: nuclear pore complex disassembly during mitosis
Parent terms: is a nuclear pore organization; is a mitotic nuclear membrane disassembly; is a protein-containing complex disassembly
Aspect: biological process
Evidence codes: IMP mutant phenotype

Genes annotated directly (1):
- imp1 (importin alpha family nuclear import signal receptor adaptor Imp1): involved in, IMP PMID:32502403; IMP (happens during mitotic anaphase B) PMID:32848252
